Organism: Mus musculus
Source: TransmiR v3, literature

Activated microRNAs (1):
- mmu-mir-27b: adipocyte precursor cells, ChIP; PMID 37574723

Transcription factor: Tead1 (TEA domain family member 1)
